Organism: Homo sapiens
Source: miEAA, NPInter precursor

microRNAs (1):
hsa-mir-216b

microRNA set: NONHSAG026052
